TRNA Wobble Base Modification (GO:0002097)
Homo sapiens, Enrichr library GO Biological Process 2026

Set type: genes annotated to a Gene Ontology biological process
Resource: http://www.geneontology.org/

Genes (22):
- QTRT2 (queuine tRNA-ribosyltransferase accessory subunit 2)
- ELP2 (elongator acetyltransferase complex subunit 2)
- ELP5 (elongator acetyltransferase complex subunit 5)
- QTMAN (queuosine-tRNA mannosyltransferase)
- QTRT1 (queuine tRNA-ribosyltransferase catalytic subunit 1)
- KTI12 (KTI12 chromatin associated homolog)
- URM1 (ubiquitin related modifier 1)
- TRMT9B (tRNA methyltransferase 9B (putative))
- CTU1 (cytosolic thiouridylase subunit 1)
- ELP6 (elongator acetyltransferase complex subunit 6)
- GTPBP3 (GTP binding protein 3, mitochondrial)
- QTGAL (queuosine-tRNA galactosyltransferase)
- ADAT2 (adenosine deaminase tRNA specific 2)
- ELP4 (elongator acetyltransferase complex subunit 4)
- MOCS3 (molybdenum cofactor synthesis 3)
- NAT10 (N-acetyltransferase 10)
- ELP1 (elongator acetyltransferase complex subunit 1)
- ALKBH1 (alkB homolog 1, histone H2A dioxygenase)
- TRMT112 (tRNA methyltransferase activator subunit 11-2)
- ALKBH8 (alkB homolog 8, tRNA methyltransferase)
- CTU2 (cytosolic thiouridylase subunit 2)
- ELP3 (elongator acetyltransferase complex subunit 3)
